# TG(20:3n6/22:0/o-18:0)

Organism: Homo sapiens
Source: Harmonizome dataset HMDB Metabolites of Enzymes
Set type: metabolite
Association: protein-metabolite associations by manual literature curation
Measurement: association by literature curation

Genes (34):
- MOGAT2 (monoacylglycerol O-acyltransferase 2)
- LIPF (lipase F, gastric type)
- LIPG (lipase G, endothelial type)
- MTTP (microsomal triglyceride transfer protein)
- CES1 (carboxylesterase 1)
- APOA1 (apolipoprotein A1)
- APOB (apolipoprotein B)
- APOA5 (apolipoprotein A5)
- LIPA (lipase A, lysosomal acid type)
- MOGAT3 (monoacylglycerol O-acyltransferase 3)
- APOC3 (apolipoprotein C3)
- CPT2 (carnitine palmitoyltransferase 2)
- P4HB (prolyl 4-hydroxylase subunit beta)
- DGAT1 (diacylglycerol O-acyltransferase 1)
- CEL (carboxyl ester lipase)
- PNLIPRP1 (pancreatic lipase related protein 1)
- PNPLA3 (patatin like domain 3, 1-acylglycerol-3-phosphate O-acyltransferase)
- MGLL (monoglyceride lipase)
- PNLIP (pancreatic lipase)
- DGAT2 (diacylglycerol O-acyltransferase 2)
- LPL (lipoprotein lipase)
- APOA4 (apolipoprotein A4)
- CD36 (CD36 molecule (CD36 blood group))
- LIPE (lipase E, hormone sensitive type)
- SLC27A1 (solute carrier family 27 member 1)
- PNLIPRP2 (pancreatic lipase related protein 2 (gene/pseudogene))
- CETP (cholesteryl ester transfer protein)
- PNPLA4 (patatin like domain 4, phospholipase and triacylglycerol lipase)
- CPT1B (carnitine palmitoyltransferase 1B)
- APOE (apolipoprotein E)
- MOGAT1 (monoacylglycerol O-acyltransferase 1)
- CPT1A (carnitine palmitoyltransferase 1A)
- PLB1 (phospholipase B1)
- LIPC (lipase C, hepatic type)

Link: http://www.hmdb.ca/metabolites/HMDB53724
